Factor: CEBPD (CCAAT enhancer binding protein delta)
Species: Homo sapiens
Database: ChIP-Atlas target genes
Method: ChIP-seq peaks within 1 kb of the transcription start site, averaged over public experiments; at most 1,000 genes are listed

Genes ranked by mean peak score (1000):
TANK, GZF1, DBI, C2orf76, ABT1, ARHGAP24, GPR153, LZTFL1, MIDEAS, COTL1, RAD23B, TMEM9, NFKBIA, ERI1, ATP5MC2, NFE2L2, PDAP1, BUD31, IL6R, ABHD16A, TRIB1, SCLT1, C4orf33, MPG, ESCO1,
CDC7, COQ10B, FAM111A, TPT1, ETF1, NDUFS4, DTNA, ATG7, ETFDH, C4orf46, GMCL1, RSU1, MRPS15, PEX16, TIGD2, NFX1, ABLIM2, UBE2F, PTPN12, CLPB, RFFL, NUP35, EID1, TIMM44, ELOVL3,
MBD4, IFT122, SPRY4, NDRG1, PCF11, PUSL1, ACAP3, HDAC11, RBM45, SLF2, BDP1, GOT1, ABCF2, SETD3, CCNK, RPL24, RPL13A, ATF3, CHD1, SMIM14, COX18, ZNF766, FNBP4, LTBR, KNL1,
EIF1, ISG20, PGAP2, POC1A, EIF4A1, DDIT4, HNRNPF, RIN2, GBE1, EEF1AKMT1, E4F1, DAGLB, MRPS30, SOAT1, BRD4, CUL2, NDUFS7, CSTF1, AURKA, MIB1, FBXO32, ZCWPW2, AZI2, CCNG2, CISD1,
SNX27, S100A12, XBP1, IRF2, HIPK3, WDPCP, MDH1, PRPF38A, ORC1, ZBTB44, SDHAF3, KLHL12, HSD17B11, MTHFD1L, MRC2, GHITM, RNF44, EIF5A2, CCNL1, RSL24D1, CHCHD5, PNN, TNFAIP6, DRAM1, SERPINB8,
XRN2, FBXO48, APLF, STAU1, DDX27, VTN, CLDN12, RC3H2, LYRM1, DCUN1D3, IL1RAP, RNF149, RPS3A, CHAC1, AGTRAP, G3BP1, EEF1AKMT4-ECE2, EEF1AKMT4, ALG3, ARNT, IARS1, MATCAP2, ANLN, PARD6A, ACD,
IPMK, RRBP1, SLC9B1, PRR5L, UBE2D3, HSPA9, TMEM222, DCUN1D5, SARM1, PHF3, TMEM268, UBB, COQ5, TXNDC9, SEPTIN2, HDLBP, PYCR1, RSRP1, STK40, CRLS1, VPS45, ZNF641, NFKBIZ, ADAR, DHRS3,
CAST, CXADR, ZCCHC3, ZNHIT2, RDH11, STAT6, PLEKHH3, SLC7A11, DLX1, DDRGK1, PSMB4, MTO1, ZNF221, UBR4, PCNX4, C1S, MFAP4, HSD17B7, PHLDB1, MAD2L1BP, GTPBP2, OSMR, CXCL2, PPP1R14C, HNRNPH1,
TTC39C, ABCG1, DYNC2H1, FLOT1, ITPR3, PNKD, SLTM, TM4SF20, XRCC5, MAN1C1, SMARCA2, SUGP2, ARMC6, DHCR7, JUNB, HDAC5, AGTPBP1, PDGFRA, SUMF2, MMP2, ASNSD1, ASDURF, IFIT1, TRIB3, H3C15,
H3C14, REEP6, PCSK4, MCC, TRUB1, RAB33B, PSMB5, UBQLN1, ZC3H12C, RUNX1T1, CRYAB, TCFL5, PARP8, SGPP1, RAB7A, TIMM13, NISCH, PTPRG, WHR1, DXO, NECAP1, LIN37, ZNF14, NCOA7, STAT1,
MBNL1, H2BC21, H2AC21, H2AC20, SERPINB9, HEATR5B, GPATCH11, PELO, ITGA1, TXNDC12, BTF3L4, WASF1, CDC40, RPL26, LYZL2, VNN3P, NSUN4, POLI, TREM1, TRAPPC6A, BLOC1S3, APOLD1, RCAN1, CATSPERZ, NRL,
DCAF11, RPL9, LIAS, CEP63, ANAPC13, RPL6, PTPN11, RNF7, DNM2, TARBP2, MAP3K12, HMBS, FAM219B, SPON2, TNFRSF1A, SGTA, CFAP418, NOL11, CALCOCO2, UBE2J1, RABEPK, PRKACA, YBX3, CCDC9, ATXN1L,
RBM4, B3GAT3, UGP2, RUVBL2, GYS1, C1RL, ARAP3, MAP3K8, ALPK1, SLPI, SULT1A4, SULT1A3, TUT4, DHPS, RPL34, HES4, UBAP1, TDP2, PREPL, CAMKMT, ACOT13, MON1A, WASHC5, NSMCE2, FAP,
PSMA1, MC3R, MLLT11, CDC42SE1, SKA1, IQSEC3, PAFAH2, NARS1, KRTAP2-4, HERPUD2, POLQ, CIPC, FAM227B, DTWD1, HERPUD1, NFIL3, LCMT1, WDR74, NFKBIL1, ATP6V1G2, USP36, CHMP2A, SLC25A28, TMED5, CCDC18,
TRPM7, USP3, BMF, PER1, CLGN, SH2B2, HMGN4, FOCAD, NIPA2, SHMT2, FADS2, FADS1, HIVEP2, ZNF548, IMPDH2, HMOX1, CYSTM1, PRRC2B, PLTP, CEP70, MIS18BP1, PDLIM7, MDP1, PCBP2, KLHL24,
CSDE1, EXOC6B, COQ7, NCR3LG1, SLC40A1, ODF2, CTR9, PNPLA8, PNP, ARID3A, MED28, EIF2S2, FANCI, ELP3, GPR137, TOP1, C1GALT1, CARS1, TEX12, EFR3A, COX8A, ATP5IF1, BTG1, LDHA, PRMT5,
NDUFS5, KCNK1, XRN1, SLC35A5, ATG3, ZMAT2, NADK, SLC35D1, TMUB2, TESK2, CPSF6, FAM234B, ANKRD42, PLEKHG2, STMP1, CDCP2, NUMB, CFLAR, ZNF577, H2BC8, H2AC8, HGSNAT, TSFM, MRPS24, SH2B3,
TRAPPC5, MYPOP, CAMK2D, LTBP1, MNT, RPL21, PEAK1, HMG20A, PIWIL2, RAPGEF1, PLD1, MEIS1, GFOD1, CCDC90B, TXNDC11, ITPRIP, ENOX1, CCDC57, SESN2, RHPN1, MLH1, EPM2AIP1, TMEM200A, SAMD3, CDC5L,
SNX21, STAT3, JADE1, DMAC2, TARS1, SMIM38, PLRG1, PYCR2, MYO10, TPD52L2, TMBIM4, PNPLA2, GRB10, ACTA2, RPRD1A, PSAT1, LMO4, SNAP25, CNIH4, S1PR1, CLIC4, SPATC1L, KRTAP27-1, ZNF429, RPL23,
ALG13, SLC25A33, OTUD5, PHB2, TMEM91, NCEH1, HNMT, SGK1, RPIA, RNF114, PPIP5K2, GIN1, GREB1, CARD9, SENP8, MYO9A, HDAC4, NUPR1, PRLR, FDXR, FYN, BCL6, SREK1, KCTD2, ATP5PD,
AHCYL1, TNFSF4, CLCN3, SDHAF1, SLC36A4, WBP2, P4HB, TOMM5, SYNPO, KANSL1L, GGNBP2, USP2, METTL14, GADD45B, PPIG, PATL1, SENP7, ARL15, GALNT15, HAUS6, TMX4, ADGRF4, SERPINB1, CELF1, LONRF3,
IFNAR1, IDH1, AHI1, TBL1X, ZNF638, ADRM1, MARS1, ARMC12, ARHGAP9, PPP6R1, SMAD3, SKIDA1, YARS1, S100PBP, CNOT12, TMCC1, PTGS2, MRAP, LSM12, C3, GM2A, IFNGR2, TBC1D17, AKT1S1, FAM86B1,
KDM4B, PRRG4, NQO2, MRPL55, RNF40, CFAP119, BAIAP2, FOSB, H2BC13, ANKRD1, TBCCD1, SEPHS2, H2AZ1, ACBD4, ZSWIM2, SNRPN, MIB2, CYREN, LOC643802, EPS8, HNRNPA3, EIF2S3, AKTIP, BIN1, ZNF888,
SCOC, SLC17A5, NAB2, TRPC4AP, ADH5, FBXL13, ARMC10, CFAP221, CUEDC1, HHIPL2, DNAJB11, PIP4P2, RPS27, RHOQ, ATP6V1E2, DKC1, SPARC, CADM3, ANKRD13D, ATG2A, WDR7, IFI16, LOC100421372, HSPA14, CDNF,
PDE1A, MTRNR2L2, BLTP3A, PRPF3, GPR85, PHLDB2, UGT2A2, MAPK3, ZNF302, PCBP1, SBF2, ADD3, SPOCK2, NAA80, HYAL3, EBPL, SLC45A4, GON4L, PALMD, CD68, IFRD1, SARS1, HBP1, TM2D2, ADAM9,
BRCA1, CASP9, C18orf32, SBSN, MRPL3, C19orf48P, ASCL2, CEP162, TLCD5, SYT11, KCTD9, CDCA2, ABCA8, SEC16A, LUC7L2, C9orf163, MDM4, CTBP1, COX20, PFN1, UBE2I, PTP4A1, RPN1, TTC28, CASS4,
SLC38A1, PRR15, PUS10, PHC3, PEX13, SLC1A4, DLX4, CHMP4A, GAPDH, RASSF4, NGLY1, TCF3, SEC11A, CHAF1A, ANKRD53, PRKN, PACRG, ZBED3, ANXA8, C3orf86P, FMO1, RPRD2, SESTD1, NSDHL, CETN2,
HSD17B6, GPAT3, FUT3, VPS4B, RASGRP2, LIG4, GNB4, ABHD13, ACSL1, OCEL1, MTHFD2, MYL6, PMM1, C1orf141, MVB12A, LRIF1, BST2, WDR59, DCTN6, FMC1-LUC7L2, FMC1, TRPM6, FAXDC2, ACAT2, FSTL1,
IL17RA, SLC3A2, GGCT, TMEM267, TRIM56, HPGDS, IL6, GPR137B, RPL23A, DMBX1, FOXJ3, BEST1, H2AC13, PDK1, BCL2A1, AASS, ZNF285CP, AFG2B, GATM, SLC2A8, ULBP1, RMDN2, ZBTB11, RABIF, ADAMTS5,
FN1, HACD1, IFT74, CEP20, ZBTB20, SEPTIN9, VSX1, TSNAXIP1, RANBP10, SEH1L, BNIP3L, SNX24, TRIM7, RPL13, CLCF1, ABCD3, RALGDS, INCENP, RBM47, PDPN, GPAM, NRDC, CASP4, C17orf107, RPL31,
PEX19, RTN4, NR1H2, DDIT3, DUSP23, GPR146, NXT2, STYXL1, FGFRL1, GLRX2, VGLL4, ATP2C1, COQ2, MALT1, STON1-GTF2A1L, DDX42, CCDC47, OR2F2, MAP2K6, SSMEM1, MED30, TMEM69, GPBP1L1, RPS5, GLTPD2,
PHPT1, UPP1, SEC23A, RPS6KB2, VMP1, PTRH2, SOS1, KCNE1, MAP3K7CL, LOX, PSMD12, ANG, PRR13, SLC39A14, INKA2, DDX20, TTC14, SYNPO2, MSL2, CYCS, KLHL15, YPEL5, NCOA5, KRTAP1-5, CCDC85B,
PPIF, PDS5A, SFR1, PRMT1, E2F2, IL31RA, BCAT1, CTSC, NPAS4, ELOVL6, AEBP1, CYP24A1, RNASE4, METTL23, JMJD6, CSGALNACT1, ATP5MG, HAL, RAPGEF2, CAMP, CAMK2G, BCAS2, RRAGB, PRDX4, LOC730098,
PGS1, STRIP1, HIRIP3, ALDH6A1, CRNDE, PHIP, CCND3, HNRNPC, HILPDA, ELF1, SP2, SLC7A6, KMT5A, TMX1, POLR2M, PCYOX1, ARIH2, EPB41, INHBB, RIMKLB, URAD, RAB7B, PI3, MOSPD2, FANCB,
FBN2, EXT1, CASP1, MTRNR2L8, NLRC5, POLE3, ETV6, C9orf43, TMBIM1, FASTKD2, ZFP36L2, PGM1, KCTD7, MAML1, DPY30, SETD7, FXYD1, POLR1F, TDRD10, SHE, ZNF547, TRAPPC2B, ANXA8L1, MON1B, ASNS,
SLC7A1, SLC8A1, MRPL44, MATCAP1, ZNF230, MIA2, PTX3, LSM14A, RHOT1, FUT5, C19orf67, JAKMIP3, CCND2, IGFBP4, AKR1C1, NR1H3, CTH, SLC16A3, C5orf46, ZNF44, RASSF8, TRAPPC11, RWDD4, IL17RC, YAP1,
SPOP, ASCC3, ZFAND3, CLEC2B, PARP4, ANK2, HMGN2, CELSR3, ANP32B, EEF2KMT, C18orf63, C9orf72, MAP1LC3B, FBXO31, UBE2L6, CAPS2, LAX1, SACM1L, SGO2, INPP5B, RBM43, MXD1, PITHD1, GSDMC, ZBTB24,
MICALL1, AP3B2, RPS24, MARCHF3, ATL3, TRMT112, PRDX5, GRWD1, LRMDA, FAM110A, DIRAS3, AATF, TAX1BP1, TTC7A, RWDD1, CEBPZ, TEF, LAPTM5, PTK2, FNTB, PWWP2A, ZNF275, ANKRD28, TTYH2, PAF1,
GARS1, IQCB1, EAF2, NADK2, SLC35A1, SLC33A1, SETD4, PTPRE, CELA2A, BLVRB, LARS1, MARK2, EHF, ZNF391, FMO4, KNOP1, NNMT, NDUFC2-KCTD14, NDUFC2, HDGF, CHN2, CHPT1, VPS37A, CNOT7, UBN2,
TAL1, CCDC91, RARRES1, KDM3A, AFF1, PCK2, WBP4, C6orf132, AP2A1, LMNTD1, NIT2, AP1AR, MSL1, CLCN4, TICAM1, NR2F2, ENGASE, PLXNB1, SLC7A5, RARB, SLC25A29, GBA1, PDP2, LPGAT1, CDK5RAP3
